# GO0007608 sensory perception of smell

Organism: Rattus norvegicus
Source: miEAA, miRWalk GO mature

microRNAs (1):
- rno-miR-34a-5p
